Organism: Caenorhabditis elegans
Source: Alliance of Genome Resources disease annotations (part 1 of 2)
Evidence codes: IEA electronic annotation

Associated genes (378):
- aap-1: implicated via orthology, IEA based on Pik3r1 (Rno)
- abts-1: marker via orthology, IEA based on Slc4a4 (Rno)
- ace-1: marker via orthology, IEA based on BCHE (Hsa)
- ace-2: marker via orthology, IEA based on BCHE (Hsa)
- acn-1: marker via orthology, IEA based on Ace (Rno), Ace2 (Rno) | implicated via orthology, IEA based on ACE (Hsa); IEA based on ACE2 (Hsa), Ace (Rno)
- acy-4: marker via orthology, IEA based on Adcy5 (Rno)
- adah-1: implicated via orthology, IEA based on Ada (Rno)
- add-1: implicated via orthology, IEA based on ADD1 (Hsa), ADD2 (Hsa), Add1 (Rno), Add2 (Rno), Add3 (Rno)
- add-2: implicated via orthology, IEA based on ADD1 (Hsa), ADD2 (Hsa), Add1 (Rno), Add2 (Rno), Add3 (Rno)
- ador-1: implicated via orthology, IEA based on ADORA1 (Hsa), ADORA2A (Hsa), Adora1 (Rno)
- adt-2: implicated via orthology, IEA based on Adamts16 (Rno)
- aha-1: marker via orthology, IEA based on Arnt (Rno)
- ahr-1: marker via orthology, IEA based on Ahr (Rno)
- akt-1: marker via orthology, IEA based on Akt2 (Rno) | implicated via orthology, IEA based on Akt1 (Rno)
- akt-2: marker via orthology, IEA based on Akt2 (Rno) | implicated via orthology, IEA based on Akt1 (Rno)
- alh-1: implicated via orthology, IEA based on ALDH2 (Hsa)
- alh-2: implicated via orthology, IEA based on ALDH2 (Hsa)
- anmt-1: implicated via orthology, IEA based on PNMT (Hsa) | marker via orthology, IEA based on Pnmt (Rno)
- anmt-2: implicated via orthology, IEA based on PNMT (Hsa)
- anmt-3: marker via orthology, IEA based on Pnmt (Rno)
- apl-1: marker via orthology, IEA based on App (Rno)
- argn-1: implicated via orthology, IEA based on Arg1 (Rno), Arg2 (Rno)
- arr-1: marker via orthology, IEA based on Arrb2 (Rno)
- asd-1 (RRM domain-containing protein): marker via orthology, IEA based on Rbfox2 (Rno)
- asic-1: marker via orthology, IEA based on Scnn1a (Rno), Scnn1b (Rno), Scnn1g (Rno)
- asic-2: marker via orthology, IEA based on Scnn1a (Rno), Scnn1b (Rno), Scnn1g (Rno)
- asp-1: implicated via orthology, IEA based on REN (Hsa)
- asp-12: implicated via orthology, IEA based on REN (Hsa)
- asp-15: implicated via orthology, IEA based on REN (Hsa), Ren (Rno) | marker via orthology, IEA based on Ren (Rno)
- asp-16: implicated via orthology, IEA based on REN (Hsa)
- asp-17: implicated via orthology, IEA based on REN (Hsa), Ren (Rno) | marker via orthology, IEA based on Ren (Rno)
- asp-18: implicated via orthology, IEA based on REN (Hsa)
- asp-3 (Aspartic protease 3): implicated via orthology, IEA based on REN (Hsa)
- asp-4: marker via orthology, IEA based on Ren (Rno) | implicated via orthology, IEA based on REN (Hsa), Ren (Rno)
- asp-5: implicated via orthology, IEA based on REN (Hsa)
- asp-7: implicated via orthology, IEA based on REN (Hsa), Ren (Rno) | marker via orthology, IEA based on Ren (Rno)
- atf-2: implicated via orthology, IEA based on Atf2 (Rno)
- atg-7: marker via orthology, IEA based on Atg7 (Rno)
- atp-1: marker via orthology, IEA based on Atp5f1a (Rno)
- bec-1: marker via orthology, IEA based on Becn1 (Rno)
- brc-1: implicated via orthology, IEA based on BRCA1 (Hsa)
- C32D5.12: implicated via orthology, IEA based on HSD3B1 (Hsa) | marker via orthology, IEA based on Hsd3b1 (Rno), Hsd3b2 (Rno)
- C35A11.4: marker via orthology, IEA based on Slc2a1 (Rno), Slc2a3 (Rno)
- C54D10.10: marker via orthology, IEA based on Tfpi (Rno)
- cat-2: marker via orthology, IEA based on Th (Rno) | implicated via orthology, IEA based on TH (Hsa)
- cat-4: implicated via orthology, IEA based on GCH1 (Hsa), Gch1 (Rno); IEA based on GCH1 (Hsa) | marker via orthology, IEA based on Gch1 (Rno)
- cav-1: marker via orthology, IEA based on Cav1 (Rno)
- cbp-1: marker via orthology, IEA based on Ep300 (Rno)
- ccb-1 (Guanylate kinase/L-type calcium channel beta subunit domain-containing protein): implicated via orthology, IEA based on CACNB2 (Hsa)
- cdo-1: marker via orthology, IEA based on Cdo1 (Rno)
- ced-3: marker via orthology, IEA based on Casp3 (Rno), Casp8 (Rno) | implicated via orthology, IEA based on Casp3 (Rno)
- ced-9: marker via orthology, IEA based on Bcl2 (Rno)
- cgt-1: marker via orthology, IEA based on Ugcg (Rno)
- cgt-2 (Ceramide glucosyltransferase 2): marker via orthology, IEA based on Ugcg (Rno)
- cgt-3: marker via orthology, IEA based on Ugcg (Rno)
- chil-17: marker via orthology, IEA based on Chi3l1 (Rno)
- chil-18 (GH18 domain-containing protein): marker via orthology, IEA based on Chi3l1 (Rno)
- cht-1: marker via orthology, IEA based on Chi3l1 (Rno)
- clh-3: implicated via orthology, IEA based on CLCNKB (Hsa)
- clp-1 (Calpain clp-1): marker via orthology, IEA based on Capn9 (Rno)
- clr-1: marker via orthology, IEA based on Ptprc (Rno)
- cox-5B: marker via orthology, IEA based on Cox5b (Rno)
- cri-2: marker via orthology, IEA based on TIMP1 (Hsa), Timp1 (Rno)
- csp-3: marker via orthology, IEA based on Casp8 (Rno)
- ctl-1: marker via orthology, IEA based on Cat (Rno)
- ctl-2: marker via orthology, IEA based on Cat (Rno)
- ctl-3: marker via orthology, IEA based on Cat (Rno)
- cye-1: marker via orthology, IEA based on Ccne1 (Rno)
- cyp-13A1: implicated via orthology, IEA based on Tbxas1 (Rno)
- cyp-13A10: implicated via orthology, IEA based on Tbxas1 (Rno)
- cyp-13A11: implicated via orthology, IEA based on Tbxas1 (Rno)
- cyp-13A12: implicated via orthology, IEA based on Tbxas1 (Rno)
- cyp-13A2: implicated via orthology, IEA based on Tbxas1 (Rno)
- cyp-13A3: implicated via orthology, IEA based on Tbxas1 (Rno)
- cyp-13A4: implicated via orthology, IEA based on Tbxas1 (Rno)
- cyp-13A5: implicated via orthology, IEA based on Tbxas1 (Rno)
- cyp-13A6: implicated via orthology, IEA based on Tbxas1 (Rno)
- cyp-13A7: implicated via orthology, IEA based on Tbxas1 (Rno)
- cyp-13A8: implicated via orthology, IEA based on Tbxas1 (Rno)
- cyp-13B1: implicated via orthology, IEA based on Tbxas1 (Rno)
- cyp-13B2: implicated via orthology, IEA based on Tbxas1 (Rno)
- cyp-14A1: marker via orthology, IEA based on Cyp2c11 (Rno)
- cyp-14A2 (CYtochrome P450 family): marker via orthology, IEA based on Cyp2c11 (Rno)
- cyp-14A4: marker via orthology, IEA based on Cyp2c11 (Rno)
- cyp-14A5: marker via orthology, IEA based on Cyp2c11 (Rno)
- cyp-23A1 (CYtochrome P450 family): implicated via orthology, IEA based on CYP2C9 (Hsa), CYP2J2 (Hsa), CYP2R1 (Hsa); IEA based on CYP2J2 (Hsa) | marker via orthology, IEA based on Cyp2c11 (Rno)
- cyp-25A2 (Cytochrome P450): implicated via orthology, IEA based on Tbxas1 (Rno)
- cyp-29A3: marker via orthology, IEA based on Cyp19a1 (Rno), Cyp4a8 (Rno) | implicated via orthology, IEA based on CYP4A11 (Hsa)
- cyp-33A1: implicated via orthology, IEA based on CYP2J2 (Hsa); IEA based on CYP2C9 (Hsa), CYP2J2 (Hsa), CYP2R1 (Hsa) | marker via orthology, IEA based on Cyp2c11 (Rno)
- cyp-33B1: implicated via orthology, IEA based on CYP2C9 (Hsa), CYP2J2 (Hsa), CYP2R1 (Hsa); IEA based on CYP2J2 (Hsa) | marker via orthology, IEA based on Cyp2c11 (Rno)
- cyp-33C1: implicated via orthology, IEA based on CYP2C9 (Hsa), CYP2J2 (Hsa), CYP2R1 (Hsa); IEA based on CYP2J2 (Hsa) | marker via orthology, IEA based on Cyp2c11 (Rno)
- cyp-33C11: marker via orthology, IEA based on Cyp2c11 (Rno) | implicated via orthology, IEA based on CYP2C9 (Hsa), CYP2J2 (Hsa), CYP2R1 (Hsa); IEA based on CYP2J2 (Hsa)
- cyp-33C12: implicated via orthology, IEA based on CYP2J2 (Hsa); IEA based on CYP2C9 (Hsa), CYP2J2 (Hsa), CYP2R1 (Hsa) | marker via orthology, IEA based on Cyp2c11 (Rno)
- cyp-33C2: implicated via orthology, IEA based on CYP2J2 (Hsa); IEA based on CYP2C9 (Hsa), CYP2J2 (Hsa), CYP2R1 (Hsa) | marker via orthology, IEA based on Cyp2c11 (Rno)
- cyp-33C3: implicated via orthology, IEA based on CYP2C9 (Hsa), CYP2J2 (Hsa), CYP2R1 (Hsa); IEA based on CYP2J2 (Hsa) | marker via orthology, IEA based on Cyp2c11 (Rno)
- cyp-33C4: implicated via orthology, IEA based on CYP2C9 (Hsa), CYP2J2 (Hsa), CYP2R1 (Hsa); IEA based on CYP2J2 (Hsa) | marker via orthology, IEA based on Cyp2c11 (Rno)
- cyp-33C5: marker via orthology, IEA based on Cyp2c11 (Rno) | implicated via orthology, IEA based on CYP2J2 (Hsa); IEA based on CYP2C9 (Hsa), CYP2J2 (Hsa), CYP2R1 (Hsa)
- cyp-33C6: implicated via orthology, IEA based on CYP2J2 (Hsa); IEA based on CYP2C9 (Hsa), CYP2J2 (Hsa), CYP2R1 (Hsa) | marker via orthology, IEA based on Cyp2c11 (Rno)
- cyp-33C7: marker via orthology, IEA based on Cyp2c11 (Rno) | implicated via orthology, IEA based on CYP2C9 (Hsa), CYP2J2 (Hsa), CYP2R1 (Hsa); IEA based on CYP2J2 (Hsa)
- cyp-33C8: implicated via orthology, IEA based on CYP2C9 (Hsa), CYP2J2 (Hsa), CYP2R1 (Hsa); IEA based on CYP2J2 (Hsa) | marker via orthology, IEA based on Cyp2c11 (Rno)
- cyp-33C9: implicated via orthology, IEA based on CYP2J2 (Hsa); IEA based on CYP2C9 (Hsa), CYP2J2 (Hsa), CYP2R1 (Hsa) | marker via orthology, IEA based on Cyp2c11 (Rno)
- cyp-33D1: implicated via orthology, IEA based on CYP2J2 (Hsa); IEA based on CYP2C9 (Hsa), CYP2J2 (Hsa), CYP2R1 (Hsa)
- cyp-33D3: implicated via orthology, IEA based on CYP2J2 (Hsa); IEA based on CYP2C9 (Hsa), CYP2J2 (Hsa), CYP2R1 (Hsa)
- cyp-33E1: implicated via orthology, IEA based on CYP2C9 (Hsa), CYP2J2 (Hsa), CYP2R1 (Hsa); IEA based on CYP2J2 (Hsa) | marker via orthology, IEA based on Cyp2c11 (Rno)
- cyp-33E2: implicated via orthology, IEA based on CYP2C9 (Hsa), CYP2J2 (Hsa), CYP2R1 (Hsa); IEA based on CYP2J2 (Hsa) | marker via orthology, IEA based on Cyp2c11 (Rno)
- cyp-34A1: implicated via orthology, IEA based on CYP2C9 (Hsa), CYP2J2 (Hsa), CYP2R1 (Hsa); IEA based on CYP2J2 (Hsa) | marker via orthology, IEA based on Cyp2c11 (Rno)
- cyp-34A10 (CYtochrome P450 family): marker via orthology, IEA based on Cyp2c11 (Rno) | implicated via orthology, IEA based on CYP2C9 (Hsa), CYP2J2 (Hsa), CYP2R1 (Hsa); IEA based on CYP2J2 (Hsa)
- cyp-34A2: implicated via orthology, IEA based on CYP2J2 (Hsa); IEA based on CYP2C9 (Hsa), CYP2J2 (Hsa), CYP2R1 (Hsa) | marker via orthology, IEA based on Cyp2c11 (Rno)
- cyp-34A5: implicated via orthology, IEA based on CYP2J2 (Hsa); IEA based on CYP2C9 (Hsa), CYP2J2 (Hsa), CYP2R1 (Hsa) | marker via orthology, IEA based on Cyp2c11 (Rno)
- cyp-34A6: implicated via orthology, IEA based on CYP2J2 (Hsa); IEA based on CYP2C9 (Hsa), CYP2J2 (Hsa), CYP2R1 (Hsa) | marker via orthology, IEA based on Cyp2c11 (Rno)
- cyp-34A7: marker via orthology, IEA based on Cyp2c11 (Rno) | implicated via orthology, IEA based on CYP2C9 (Hsa), CYP2J2 (Hsa), CYP2R1 (Hsa); IEA based on CYP2J2 (Hsa)
- cyp-34A8: implicated via orthology, IEA based on CYP2J2 (Hsa); IEA based on CYP2C9 (Hsa), CYP2J2 (Hsa), CYP2R1 (Hsa) | marker via orthology, IEA based on Cyp2c11 (Rno)
- cyp-34A9: marker via orthology, IEA based on Cyp2c11 (Rno) | implicated via orthology, IEA based on CYP2J2 (Hsa); IEA based on CYP2C9 (Hsa), CYP2J2 (Hsa), CYP2R1 (Hsa)
- cyp-35A1: implicated via orthology, IEA based on CYP2J2 (Hsa); IEA based on CYP2C9 (Hsa), CYP2J2 (Hsa), CYP2R1 (Hsa) | marker via orthology, IEA based on Cyp2c11 (Rno)
- cyp-35A2: implicated via orthology, IEA based on CYP2J2 (Hsa); IEA based on CYP2C9 (Hsa), CYP2J2 (Hsa), CYP2R1 (Hsa) | marker via orthology, IEA based on Cyp2c11 (Rno)
- cyp-35A3: marker via orthology, IEA based on Cyp2c11 (Rno) | implicated via orthology, IEA based on CYP2J2 (Hsa); IEA based on CYP2C9 (Hsa), CYP2J2 (Hsa), CYP2R1 (Hsa)
- cyp-35A4: implicated via orthology, IEA based on CYP2C9 (Hsa), CYP2J2 (Hsa), CYP2R1 (Hsa); IEA based on CYP2J2 (Hsa) | marker via orthology, IEA based on Cyp2c11 (Rno)
- cyp-35A5: implicated via orthology, IEA based on CYP2J2 (Hsa); IEA based on CYP2C9 (Hsa), CYP2J2 (Hsa), CYP2R1 (Hsa) | marker via orthology, IEA based on Cyp2c11 (Rno)
- cyp-35B1: implicated via orthology, IEA based on CYP2C9 (Hsa), CYP2J2 (Hsa), CYP2R1 (Hsa); IEA based on CYP2J2 (Hsa) | marker via orthology, IEA based on Cyp2c11 (Rno)
- cyp-35B2: implicated via orthology, IEA based on CYP2J2 (Hsa); IEA based on CYP2C9 (Hsa), CYP2J2 (Hsa), CYP2R1 (Hsa) | marker via orthology, IEA based on Cyp2c11 (Rno)
- cyp-35B3: marker via orthology, IEA based on Cyp2c11 (Rno) | implicated via orthology, IEA based on CYP2C9 (Hsa), CYP2J2 (Hsa), CYP2R1 (Hsa); IEA based on CYP2J2 (Hsa)
- cyp-35C1: implicated via orthology, IEA based on CYP2C9 (Hsa), CYP2J2 (Hsa), CYP2R1 (Hsa); IEA based on CYP2J2 (Hsa) | marker via orthology, IEA based on Cyp2c11 (Rno)
- cyp-35D1: marker via orthology, IEA based on Cyp2c11 (Rno) | implicated via orthology, IEA based on CYP2C9 (Hsa), CYP2J2 (Hsa), CYP2R1 (Hsa); IEA based on CYP2J2 (Hsa)
- cyp-36A1: marker via orthology, IEA based on Cyp2c11 (Rno) | implicated via orthology, IEA based on CYP2C9 (Hsa), CYP2J2 (Hsa), CYP2R1 (Hsa); IEA based on CYP2J2 (Hsa)
- dach-1: implicated via orthology, IEA based on CYP2C9 (Hsa), CYP2J2 (Hsa), CYP2R1 (Hsa); IEA based on CYP2J2 (Hsa) | marker via orthology, IEA based on Cyp2c11 (Rno)
- daf-2: marker via orthology, IEA based on Igf1r (Rno)
- daf-9: marker via orthology, IEA based on Cyp2c11 (Rno)
- dat-1: marker via orthology, IEA based on Slc6a3 (Rno) | implicated via orthology, IEA based on SLC6A2 (Hsa)
- dbl-1 (Protein dbl-1): marker via orthology, IEA based on Bmp2 (Rno)
- deg-1: marker via orthology, IEA based on Scnn1a (Rno), Scnn1b (Rno), Scnn1g (Rno)
- del-1: marker via orthology, IEA based on Scnn1a (Rno), Scnn1b (Rno), Scnn1g (Rno)
- del-4: marker via orthology, IEA based on Scnn1a (Rno), Scnn1b (Rno), Scnn1g (Rno)
- dep-1: implicated via orthology, IEA based on Ptprj (Rno)
- dhrr-1: implicated via orthology, IEA based on Glp1r (Rno)
- dhs-28: marker via orthology, IEA based on Hsd17b4 (Rno)
- dlc-1: implicated via orthology, IEA based on Dynll1 (Rno)
- dop-1: implicated via orthology, IEA based on DRD1 (Hsa)
- dop-2: implicated via orthology, IEA based on DRD2 (Hsa), Drd3 (Rno)
- dop-3: implicated via orthology, IEA based on DRD2 (Hsa)
- dop-4: implicated via orthology, IEA based on ADRA1A (Hsa) | marker via orthology, IEA based on Adra1a (Rno)
- dsc-4: implicated via orthology, IEA based on MTTP (Hsa)
- eat-3: marker via orthology, IEA based on Opa1 (Rno)
- eat-6 (Sodium/potassium-transporting ATPase subunit alpha): marker via orthology, IEA based on Atp1a2 (Rno) | implicated via orthology, IEA based on ATP1A2 (Hsa); IEA based on Atp1a1 (Rno)
- egl-4: marker via orthology, IEA based on Prkg1 (Rno)
- egl-9: implicated via orthology, IEA based on Egln1 (Rno)
- elt-2: implicated via orthology, IEA based on GATA5 (Hsa)
- elt-4: implicated via orthology, IEA based on GATA5 (Hsa)
- enol-1: marker via orthology, IEA based on ENO2 (Hsa); IEA based on Eno1 (Rno)
- F15E6.6: marker via orthology, IEA based on Xdh (Rno) | implicated via orthology, IEA based on XDH (Hsa), Xdh (Rno)
- F26E4.7: marker via orthology, IEA based on Postn (Rno)
- F46A8.3: marker via orthology, IEA based on Lgals3 (Rno)
- F49F1.11: marker via orthology, IEA based on Lgals3 (Rno)
- F53H8.3: marker via orthology, IEA based on Slc2a1 (Rno), Slc2a3 (Rno)
- F59F5.3: marker via orthology, IEA based on Pdgfrb (Rno)
- fah-1: marker via orthology, IEA based on Fah (Rno)
- fat-3: marker via orthology, IEA based on Fads1 (Rno)
- fat-4: marker via orthology, IEA based on Fads1 (Rno)
- fdgt-1: marker via orthology, IEA based on Slc2a1 (Rno), Slc2a3 (Rno)
- fmo-1: implicated via orthology, IEA based on FMO3 (Hsa)
- fmo-2: implicated via orthology, IEA based on FMO3 (Hsa)
- fmo-3: implicated via orthology, IEA based on FMO3 (Hsa)
- fmo-4: implicated via orthology, IEA based on FMO3 (Hsa)
- fmo-5 (Flavin-containing monooxygenase): implicated via orthology, IEA based on FMO3 (Hsa)
- fox-1: marker via orthology, IEA based on Rbfox2 (Rno)
- ftt-2: marker via orthology, IEA based on Ywhaz (Rno)
- fzo-1 (Transmembrane GTPase fzo-1): marker via orthology, IEA based on Mfn2 (Rno)
- gad-3: implicated via orthology, IEA based on XDH (Hsa), Xdh (Rno) | marker via orthology, IEA based on Xdh (Rno)
- gbb-1: marker via orthology, IEA based on Gabbr1 (Rno)
- gcy-28: implicated via orthology, IEA based on Npr1 (Rno)
- gldi-4: marker via orthology, IEA based on Sqstm1 (Rno)
- gnrr-4: implicated via orthology, IEA based on F2r (Rno)
- gon-4: implicated via orthology, IEA based on YY1AP1 (Hsa)
- gpa-16: marker via orthology, IEA based on Gnai2 (Rno), Gnai3 (Rno) | implicated via orthology, IEA based on Gnai2 (Rno)
- gpa-4: marker via orthology, IEA based on Gnai3 (Rno)
- gpb-1: implicated via orthology, IEA based on GNB3 (Hsa)
- gpx-3: implicated via orthology, IEA based on GPX3 (Hsa), Gpx1 (Rno); IEA based on GPX3 (Hsa) | marker via orthology, IEA based on GPX1 (Hsa), GPX3 (Hsa), Gpx1 (Rno), Gpx3 (Rno)
- gpx-4: implicated via orthology, IEA based on GPX3 (Hsa); IEA based on GPX3 (Hsa), Gpx1 (Rno) | marker via orthology, IEA based on GPX3 (Hsa), Gpx1 (Rno), Gpx3 (Rno)

Disease: hypertension
An artery disease characterized by chronic elevated blood pressure in the arteries.
Identifier: DOID:10763
Synonyms: high blood pressure; high blood pressures; HTN; hyperpiesia; vascular hypertensive disorder
Parent terms: is a artery disease
Child terms with annotated genes: hypertension and brachydactyly syndrome (1); malignant hypertension (5); essential hypertension (55); secondary hypertension (80); pulmonary hypertension (175); Pregnancy-Induced Hypertension (155)
